Set: positive regulation of response to wounding (GO:1903036)
Species: Caenorhabditis elegans
Database: WormEnrichr library Coexpression Predicted GO Biological Process 2018
Set type: genes predicted for the term from their co-expression with genes already linked to it

Genes (168):
mlk-1 tln-1 ptp-3 fut-8 unc-64 pat-2 frm-3 bar-1 egl-44 F35H10.10 gid-2 exc-5 F43B10.1 unc-79 sma-9 nhl-1 exc-7 abts-3 plx-2 zoo-1 sup-37 ajm-1 clip-1 shn-1 tag-343
acy-1 pde-4 hlb-1 nkb-1 unc-14 unc-82 myo-3 asd-2 cdk-14 gbb-1 rpm-1 cpna-1 mig-6 gon-1 unc-18 unc-41 unc-44 nhr-3 B0198.3 kin-29 slo-2 kin-36 let-2 dyc-1 lin-2
jac-1 fbl-1 lin-14 nkb-3 tom-1 unc-36 unc-89 kin-1 che-3 egl-2 hif-1 pry-1 F21D12.3 syg-1 tat-2 unc-52 cpna-5 gsa-1 ccb-1 unc-103 unc-104 mrp-1 vab-10 lin-18 apl-1
ptl-1 tax-6 unc-15 twk-8 kin-2 egl-19 sem-4 bug-1 rbc-1 sad-1 sma-5 dep-1 dlk-1 uig-1 eps-8 mup-2 nep-2 unc-43 trak-1 mca-3 jph-1 ipp-5 catp-1 egl-13 saeg-1
dgk-1 unc-83 egl-8 unc-70 unc-7 vab-19 lgc-39 rfip-1 hlh-30 mbl-1 gap-1 unc-13 cst-2 dys-1 ZC190.4 atgp-1 ace-2 soc-2 unc-80 zfh-2 cccp-1 acy-3 lin-59 slo-1 unc-16
aex-3 ccch-1 tub-2 deb-1 par-1 unc-53 cfi-1 egl-10 unc-73 let-805 snf-11 pat-12 unc-2 dyn-1 plc-1 unc-68 kcc-2 vha-5 ncr-1 camt-1 unc-10 rig-6 cca-1 tpa-1 vhp-1
set-30 alp-1 egl-15 unc-49 ceh-18 pde-6 mca-2 unc-96 F54D1.6 hda-4 tmc-1 blmp-1 ras-1 syd-1 nlg-1 mgl-2 unc-9 feh-1
